SIRT6
Homo sapiens, Enrichr library BioPlex 2017

Set type: proteins that physically interact with the named protein or belong to its complex
Resource: http://bioplex.hms.harvard.edu/

Genes (53):
- AHR (aryl hydrocarbon receptor)
- ARHGAP22 (Rho GTPase activating protein 22)
- BCOR (BCL6 corepressor)
- CELSR1 (cadherin EGF LAG seven-pass G-type receptor 1)
- CELSR2 (cadherin EGF LAG seven-pass G-type receptor 2)
- CELSR3 (cadherin EGF LAG seven-pass G-type receptor 3)
- CEP131 (centrosomal protein 131)
- DYNC2I1 (dynein 2 intermediate chain 1)
- EHMT1 (euchromatic histone lysine methyltransferase 1)
- EHMT2 (euchromatic histone lysine methyltransferase 2)
- FAT1 (FAT atypical cadherin 1)
- FAT3 (FAT atypical cadherin 3)
- FAT4 (FAT atypical cadherin 4)
- HASPIN (histone H3 associated protein kinase)
- HDAC3 (histone deacetylase 3)
- HPS3 (HPS3 biogenesis of lysosomal organelles complex 2 subunit 1)
- IQCB1 (IQ motif containing B1)
- IQGAP3 (IQ motif containing GTPase activating protein 3)
- KIAA0232 (KIAA0232)
- LOC100507290
- LOC554223
- MAP7D2 (MAP7 domain containing 2)
- MDM2 (MDM2 proto-oncogene)
- METTL3 (methyltransferase 3, N6-adenosine-methyltransferase complex catalytic subunit)
- MNAT1 (MNAT1 component of CDK activating kinase)
- N4BP2L2 (NEDD4 binding protein 2 like 2)
- NSMCE4A (NSE4A component of SMC5/6 complex)
- PATZ1 (POZ/BTB and AT hook containing zinc finger 1)
- PCDH20 (protocadherin 20)
- PCDH7 (protocadherin 7)
- PCDHGC3 (protocadherin gamma subfamily C, 3)
- PEX14 (peroxisomal biogenesis factor 14)
- PI4K2B (phosphatidylinositol 4-kinase type 2 beta)
- PRAME (PRAME nuclear receptor transcriptional regulator)
- PSMG3 (proteasome assembly chaperone 3)
- PSMG4 (proteasome assembly chaperone 4)
- RBM14-RBM4 (RBM14-RBM4 readthrough)
- RGPD5 (RANBP2 like and GRIP domain containing 5)
- SAMD11 (sterile alpha motif domain containing 11)
- SENP1 (SUMO specific peptidase 1)
- TASOR2 (transcription activation suppressor family member 2)
- TROAP (trophinin associated protein)
- TSC22D3 (TSC22 domain family member 3)
- TUBA4A (tubulin alpha 4a)
- TUBB1 (tubulin beta 1 class VI)
- TUBB3 (tubulin beta 3 class III)
- TUBB8 (tubulin beta 8 class VIII)
- USP54 (ubiquitin specific peptidase 54)
- WIZ (WIZ zinc finger)
- ZDBF2 (zinc finger DBF-type containing 2)
- ZNF318 (zinc finger protein 318)
- ZNF644 (zinc finger protein 644)
- ZNG1A (Zn regulated GTPase metalloprotein activator 1A)
